ORC2
Homo sapiens, miEAA, NPInter mature

microRNAs (8):
- hsa-miR-100-5p
- hsa-miR-30a-3p
- hsa-miR-30b-3p
- hsa-miR-30c-1-3p
- hsa-miR-30d-3p
- hsa-miR-30e-3p
- hsa-miR-505-3p
- hsa-miR-877-3p
